Organism: Saccharomyces cerevisiae S288C
Source: Saccharomyces Genome Database phenotype annotations

Genes whose perturbation gives this phenotype (4):
- URA1 (dihydroorotate dehydrogenase): null, classical genetics PMID:5651325
- URA2 (bifunctional carbamoylphosphate synthetase/aspartate transcarbamylase): null, classical genetics PMID:5651325
- URA4 (dihydroorotase): null, classical genetics PMID:5651325
- URA3 (orotidine-5'-phosphate decarboxylase): null, classical genetics PMID:5651325

Phenotype: auxotrophy (uracil)
Parent terms: is a auxotrophy
